transcription elongation-coupled chromatin remodeling
Danio rerio, Gene Ontology annotations

A chromatin remodeling process that reestablishes the chromatin structure following the passage of RNA polymerase II during transcription elongation, thus preventing cryptic transcription initiation.

Identifier: GO:0140673
Synonyms: co-transcriptional chromatin reassembly; euchromatin maintenance during transcription elongation; maintenance of chromatin integrity during transcription elongation by RNAPII; maintenance of transcriptionally active chromatin during transcription elongation; transcription elongation coupled chromatin remodeling; transcriptional elongation-coupled chromatin remodeling
Parent terms: is a chromatin remodeling; part of transcription elongation by RNA polymerase II
Aspect: biological process
Evidence codes: IBA biological aspect of ancestor; IEA electronic annotation; IMP mutant phenotype; ISS sequence or structural similarity

Genes annotated directly (4):
- glyr1 (glyoxylate reductase 1 homolog (Arabidopsis)): involved in, IBA
- sart3 (spliceosome associated factor 3, U4/U6 recycling protein): involved in, ISS
- supt4h1 (SPT4 homolog, DSIF elongation factor subunit): involved in, IEA
- supt6h (SPT6 homolog, histone chaperone and transcription elongation factor): involved in, IMP PMID:23503590; IEA
